Regulon: bZIP48 binding targets
Species: Arabidopsis thaliana
Database: Plant Cistrome DAP-seq (O'Malley et al. 2016)
Family: bZIP
Product: basic leucine-zipper 48
GEO sample: GSM1925803
Assay: DAP-seq on native, methylated leaf genomic DNA
Peaks: 876
Target rule: peak summit from 1,000 bp upstream to 200 bp downstream of the gene start

Genes with a peak near their start (487):
AAE14, AAP7, ABCB21, ABCC5, ABCF2, ABCG25, ABCI19, ABIL1, ACR1, ACR6, ADK, AGO1, AGT2, ALDH5F1, ALIS5, AMY3, ANTR2, APR2, ASN1, AT1G01240, AT1G02660, AT1G02670, AT1G03260, AT1G03270, AT1G03440,
AT1G04500, AT1G04501, AT1G07030, AT1G07870, AT1G10090, AT1G11230, AT1G12423, AT1G12600, AT1G13640, AT1G14205, AT1G16500, AT1G18270, AT1G18310, AT1G18320, AT1G18770, AT1G18773, AT1G19000, AT1G19680, AT1G19880, AT1G21326, AT1G21680, AT1G23040, AT1G23440, AT1G24530, AT1G24580,
AT1G26665, AT1G26790, AT1G28530, AT1G28540, AT1G31150, AT1G32910, AT1G34420, AT1G44000, AT1G52220, AT1G52325, AT1G52590, AT1G52600, AT1G53025, AT1G56220, AT1G61370, AT1G62181, AT1G62420, AT1G63290, AT1G69570, AT1G69890, AT1G72020, AT1G72030, AT1G72820, AT1G73390, AT1G73875,
AT1G73885, AT1G74730, AT1G75620, AT1G75730, AT1G76020, AT1G76600, AT1G78910, AT1G78995, AT1G79160, AT1G80550, AT1G80555, AT2G01023, AT2G01554, AT2G01580, AT2G03740, AT2G07687, AT2G15695, AT2G18876, AT2G20250, AT2G21300, AT2G21960, AT2G23171, AT2G25430, AT2G27330, AT2G27340,
AT2G28990, AT2G29628, AT2G32020, AT2G34620, AT2G35880, AT2G36030, AT2G37240, AT2G39865, AT2G39870, AT2G39950, AT2G40350, AT2G40400, AT2G40600, AT2G41710, AT2G42750, AT2G43120, AT2G43240, AT2G43390, AT2G43480, AT2G45910, AT2G46290, AT2G46300, AT2G46630, AT2G46787, AT3G01850,
AT3G01860, AT3G02390, AT3G02400, AT3G03680, AT3G03790, AT3G06570, AT3G06750, AT3G07250, AT3G07260, AT3G09550, AT3G09870, AT3G11395, AT3G11560, AT3G11780, AT3G11800, AT3G12320, AT3G13310, AT3G13510, AT3G13670, AT3G14160, AT3G15548, AT3G15550, AT3G18350, AT3G20170, AT3G20340,
AT3G22968, AT3G22970, AT3G23700, AT3G24180, AT3G26935, AT3G27680, AT3G28430, AT3G29720, AT3G31910, AT3G41761, AT3G47341, AT3G48515, AT3G49140, AT3G50650, AT3G50651, AT3G50845, AT3G50860, AT3G51000, AT3G53040, AT3G54500, AT3G56140, AT3G56320, AT3G56330, AT3G56350, AT3G56360,
AT3G57540, AT3G57970, AT3G59052, AT3G61260, AT3G61826, AT3G61930, AT3G62260, AT4G00695, AT4G01130, AT4G01860, AT4G01865, AT4G01880, AT4G01883, AT4G02005, AT4G02940, AT4G03010, AT4G08330, AT4G09750, AT4G10730, AT4G11355, AT4G13010, AT4G13530, AT4G14620, AT4G14622, AT4G14720,
AT4G14900, AT4G15120, AT4G15470, AT4G16630, AT4G17540, AT4G18920, AT4G19130, AT4G19140, AT4G19550, AT4G21310, AT4G21926, AT4G24110, AT4G25620, AT4G26450, AT4G29390, AT4G29400, AT4G29905, AT4G31330, AT4G31510, AT4G33560, AT4G33625, AT4G33980, AT4G34840, AT4G36600, AT4G36820,
AT4G37240, AT4G37480, AT4G37895, AT4G38401, AT4G38410, AT4G40011, AT5G02580, AT5G02811, AT5G05250, AT5G06220, AT5G07090, AT5G09940, AT5G11700, AT5G15120, AT5G15500, AT5G15510, AT5G16120, AT5G16375, AT5G16810, AT5G17233, AT5G17750, AT5G18450, AT5G19390, AT5G22190, AT5G23890,
AT5G24970, AT5G24980, AT5G27760, AT5G39350, AT5G40660, AT5G40670, AT5G40945, AT5G41050, AT5G41060, AT5G42680, AT5G43540, AT5G43550, AT5G45660, AT5G45690, AT5G45700, AT5G47180, AT5G47190, AT5G47380, AT5G47400, AT5G47590, AT5G50460, AT5G51110, AT5G52430, AT5G52950, AT5G52960,
AT5G52980, AT5G52990, AT5G54540, AT5G55950, AT5G57100, AT5G58800, AT5G59740, AT5G59990, AT5G61190, AT5G64910, AT5G65300, AT5G66050, AT5G66580, AT5G66810, AT5G67410, ATAF1, ATATH8, ATB' BETA, ATG8E, ATG8G, ATLP-1, ATTPPA, BAG2, BAM1, BAM2,
BAM4, BBD1, BBX27, BBX28, BBX29, BGLU43, BGLU44, BMY3, BOR5, BRU6, BRXL4, BTS, BUG22, bZIP, CAM3, CaS, CCB3, CDF2, CEJ1, CID6, CIPK12, CIPK16, ckl4, CLH1, CLT1,
CNI1, COL2, COR27, COR314-TM2, CPI1, CPK15, CRF1, CRF3, CRF4, CRR3, CRT1a, CRT1b, CSP3, CXIP4, CYCT1;2, CYP78A7, DEAR2, DHDPS1, DIN10, DJ1A, DOF4.7, DREB2C, DUF6, EMB2766, EPR1,
ERD10, ERD2, ERF15, ETFQO, ETP1, EX1, EXLA2, FBS1, FH6, FIM1, FKF1, FMO, FUT4, GAPCP-1, GBF2, GDPD2, GH3.1, GH3.3, GH9B16, GLYI4, GolS10, GPX6, GSTU1, GTE7, GTE8,
HAOX2, HCF244, HDG12, HEME2, HGO, HPR, HSA32, HSF3, HSL1, HVA22K, IMD2, IWS1, JAC1, KAI2, KICP-02, KUP3, LDOX, LHCB2.3, MAPKKK18, MBD7, MC4, MCCA, MEF20, MGH3, MGT7,
MIPS1, MIR172b, MRL1, MYB105, NAC032, NF-YC9, NTL8, NUDT2, ORP1C, OTLD1, OTP81, p24beta2, PAA2, PABN1, PAO3, PDIL2-2, PEX12, PGR5-LIKE A, PLPB, PPD1, PRA1.A3, PRR3, PRR5, PRR7, PRR9,
PSAE-1, PSAE-2, PSAH-1, PSAH2, PSBP-1, PSBR, PSI-P, PSY1, PUM18, PYRB, RAB1A, RAB1C, RAB28, RGF6, RHL2, RIBA2, RIBA3, RKP, RMA2, ROPGEF6, RPA70C, RPL27, RSH3, RTFL6, RVE1,
RVE2, SDG14, SFH12, SHL1, SIG4, SK21, SKIP6, SNRK2.7, SPHK1, SPHK2, SQE6, SRF2, SRF3, SRG3, SS3, STY17, STY8, SYN2, TBL27, TBL36, TBP1, THIC, Tic22-III, TOC1, TOC132,
TRFL3, TROL, U3D, UXS3, VAB1, WNK6, XRCC4, XTH6, XTH9, YLMG2, ZIF1, ZIFL2
